aromatase activity
Danio rerio, Gene Ontology annotations

Catalysis of the reaction: 3 O2 + 3 reduced [NADPH--hemoprotein reductase] + testosterone = 17beta-estradiol + formate + 4 H+ + 4 H2O + 3 oxidized [NADPH--hemoprotein reductase]. Also converts androst-4-ene-3,17-dione into estrone.

Identifier: GO:0070330
Parent terms: is a oxidoreductase activity, acting on paired donors, with incorporation or reduction of molecular oxygen, reduced flavin or flavoprotein as one donor, and incorporation of one atom of oxygen
Aspect: molecular function
Evidence codes: IBA biological aspect of ancestor; IDA direct assay; IEA electronic annotation

Genes annotated directly (4):
- cyp19a1a (cytochrome P450 family 19 subfamily A member 1a): enables, IEA; IBA
- cyp19a1b (cytochrome P450 family 19 subfamily A member 1b): enables, IEA; IBA
- cyp4t8 (cytochrome P450, family 4, subfamily T, polypeptide 8): enables, IEA
- cyp1c2 (cytochrome P450, family 1, subfamily C, polypeptide 2): enables, IDA PMID:26231923
